GO term: mannose-1-phosphate guanylyltransferase (GTP) activity
Species: Escherichia coli K-12
Database: Gene Ontology annotations
Description: Catalysis of the reaction: alpha-D-mannose 1-phosphate + GTP = diphosphate + GDP-alpha-D-mannose.
Identifier: GO:0004475
Synonyms: GTP:mannose-1-phosphate guanylyltransferase activity
Parent terms: is a guanylyltransferase activity
Aspect: molecular function
Evidence codes: IBA biological aspect of ancestor; IDA direct assay; IEA electronic annotation

Genes annotated directly (1):
- cpsB (mannose-1-phosphate guanylyltransferase): enables, IDA PMID:4908790; IEA; IBA
